Organism: Mus musculus
Source: MSigDB 2026.2.Mm, Mammalian Phenotype Ontology

Members (747):
Abca3, Abhd16a, Acadl, Ache, Acvr2a, Adamts10, Adamts17, Adcy7, Add1, Adgrg6, Adnp, Adrb1, Adtrp, Aebp1, Aff4, Aggf1, Aifm1, Aip, Aldh4a1, Alppl2, Ambra1, Amn, Amot, Amotl1, Angptl4,
Angptl6, Ank1, Ank3, Ankfy1, Ankle1, Aox4, Apc, Apex1, Aplnr, Apob, Apoh, Aqp1, Aqp5, Arhgef12, Arid3a, Arl2bp, Arl3, Armc5, Arnt, Arpc5, Arpp19, Asxl2, Atg13, Atp13a3, Atp2a2,
Atp7a, Atr, Atrx, Atxn2, Atxn2l, Avil, Axin2, Baiap2, Bap1, Bbs1, Bbs4, Bcas3, Bcl2l1, Bcl2l11, Bcl6, Becn2, Bicc1, Bloc1s2, Bmp4, Bmp8b, Bmpr2, Braf, Brca1, Brca2, Brd1,
Brpf1, Bsg, C1galt1c1, C1qtnf6, Cacna1c, Calm1, Capns1, Carnmt1, Casp3, Casp8, Casp9, Cavin1, Cbfb, Cbl, Ccdc47, Ccdc6, Ccdc65, Ccn1, Ccn3, Ccnd1, Cdc20, Cdh5, Cdk2, Cdk2ap1, Cebpb,
Celsr1, Cemip, Cep290, Cep41, Cep57, Cers1, Cetn2, Cfap276, Cfap43, Cfap53, Cfap91, Chaf1a, Chd2, Chd7, Chga, Chm, Chst14, Chtf18, Ciao3, Ciapin1, Ciroz, Cited2, Clptm1l, Cluap1, Cnnm2,
Cntn1, Col2a1, Col4a1, Col4a2, Commd1, Cops6, Cpb2, Cplane1, Crbn, Crebbp, Csf2, Csnk2a1, Ctdnep1, Ctnnb1, Ctsd, Cux2, Cxcl14, Cybb, Cycs, Cyp26a1, Dab1, Dad1, Dag1, Dbh, Dbnl,
Dctn1, Ddah1, Ddc, Ddx3x, Dhcr24, Dhcr7, Dhx58, Dhx8, Dicer1, Dido1, Dio3, Dll4, Dlx5, Dnaaf11, Dnaaf4, Dnaaf5, Dnajc24, Dnd1, Dnm1l, Dnmt1, Dnmt3a, Dnmt3b, Dph1, Dscam, Dsg2,
Dync2i2, Dyrk1a, Dzip1, E2f3, Ebp, Ece1, Eef1e1, Efnb2, Efnb3, Egfr, Eif2ak3, Eif3e, Eif3f, Eif4e, Elavl1, Elf3, Elmo2, Elovl6, Elp2, Ensa, Ep300, Epas1, Erbb3, Ercc1, Erf,
Erp44, Ets1, Etv6, Exosc1, Eya1, F10, F2, F2r, F3, F5, Fancd2, Fanci, Fasn, Fbl, Fbn1, Fbxo38, Fbxw8, Fech, Fgf8, Fgfr1, Fgl2, Fign, Fkbp4, Fktn, Flnb,
Flrt2, Flrt3, Flt1, Flvcr1, Fn1, Foxc2, Foxi3, Foxn3, Foxp2, Foxp4, Foxq1, Fras1, Frem1, Frem2, Ftl1, Fubp1, G6pdx, Gab1, Galnt1, Gapdh, Gars1, Gata1, Gata3, Gata6, Gcgr,
Gck, Gcm2, Gcsh, Gdf3, Gfus, Ggnbp2, Gja1, Gjb3, Gli3, Glrx3, Glul, Gnas, Gne, Gnl3, Gnptab, Golga2, Gopc, Gpd2, Grhl2, Grip1, Grk2, Gt(ROSA)26Sor, Gtf2i, Hand1, Hars2,
Hat1, Hba-x, Hdac1, Hdac2, Heg1, Hes1, Hhex, Hic2, Hif1a, Hikeshi, Hmces, Hmgcl, Hmgn1, Hmox1, Hnf1a, Hnrnpa1, Hnrnph2, Hopx, Hoxa13, Hoxb4, Hs6st1, Hsd17b2, Hsf1, Hsf2, Hsf2bp,
Hspd1, Hspg2, Htr2b, Htt, Huwe1, Ifitm5, Ift56, Ift57, Ift88, Igf1, Ihh, Il6st, Ilk, Impa1, Impdh2, Ino80, Inpp5e, Insm1, Ints15, Intu, Itga4, Itga7, Itgav, Itgb1, Itgb8,
Itpa, Itpk1, Itpr1, Jam3, Jarid2, Jmjd6, Jun, Jup, Kat2a, Kcnk5, Kcnn2, Kcnq2, Kcnq3, Kcnq5, Kdm1a, Kdm4c, Kdm6a, Kdm8, Kif11, Kif18a, Kif1a, Kif22, Kif4, Kit, Kitl,
Kmt2b, Kmt2c, Kmt5b, Kpna2, Kpna6, Kpna7, Krt8, Krt90, L1cam, L3mbtl2, Lamc1, Lats1, Lbr, Lbx1, Lcmt1, Ldha, Lefty1, Letm1, Lfng, Lgr4, Lhx1, Lifr, Lig3, Lig4, Lmtk2,
Lonp1, Lpar4, Lrp6, Lrrc8a, Luzp1, Lztfl1, Lztr1, Mad2l2, Maf, Mafg, Magel2, Map2k1, Map3k8, Mapk14, Matr3, Mb, Mbtps1, Mcl1, Mcm10, Mcm3, Mcoln3, Mdfi, Mdm2, Mdm4, Mecom,
Med1, Med16, Meg3, Meis1, Mep1b, Mettl14, Mex3a, Mfn1, Mfn2, Mfsd12, Mgat2, Mgrn1, Mib2, Mkks, Mks1, Mmp14, Morc2a, Mplkip, Mrs2, Mrtfa, Msi2, Mta2, Mtmr2, Mttp, Myh10,
Myh3, Myl1, Myo1e, Naa10, Naca, Nap1l1, Ncf4, Ncoa6, Nek7, Nelfb, Nell1, Nes, Nf2, Nfatc3, Nfe2l1, Nfkbiz, Nherf1, Nhlrc2, Nin, Nmt1, Nodal, Notch2, Npc1, Npr2, Nr2c2,
Nr4a3, Nr5a2, Nrp2, Nudcd3, Nup35, Nwd1, Optn, Orai1, Osr1, P3h2, Palb2, Parp1, Parva, Patz1, Pax3, Pax6, Pcbp2, Pcgf6, Pcna, Pcsk1, Pdcd10, Pdcd2l, Pdgfa, Pdgfra, Pdlim3,
Pdpk1, Pdpn, Pds5a, Pds5b, Peg3, Pepd, Pfn1, Pgam5, Pgap1, Pgap6, Pgm1, Phactr4, Phb1, Phb2, Phf13, Phox2b, Pierce1, Piezo1, Pik3cb, Pikfyve, Pinx1, Pitx1, Pitx2, Pkd1, Pkd2,
Pkhd1, Plagl1, Plod3, Plxnd1, Pmm2, Pnp, Pnpla8, Pogz, Polb, Pole4, Polr2m, Pomc, Pon3, Por, Porcn, Pou2f1, Ppard, Ppia, Ppm1d, Ppp1r14c, Prdm16, Prdm6, Prickle1, Prkci, Prkd1,
Procr, Pros1, Psap, Psen1, Ptch1, Pten, Ptgir, Pth1r, Ptk2, Ptpn11, Ptprj, Qrich1, Rab23, Rab6a, Rabl3, Rad21, Rad9b, Raf1, Rai1, Rangap1, Rasa3, Rb1, Rbm47, Rbms1, Rcor1,
Rec8, Rela, Rev1, Rfx3, Rgcc, Rgma, Rgs4, Rhbdf1, Rif1, Rigi, Rlim, Rnf126, Rnf130, Rock1, Rock2, Rogdi, Rpl24, Rpl38, Rpl5, Rragc, Rtca, Rxrb, S100a4, S100a8, Sacm1l,
Safb, Sall1, Sall4, Scrib, Sdccag8, Secisbp2, Sel1l, Sema3a, Setd7, Sh3rf2, Shb, Shc1, Shh, Shox2, Sirt1, Sirt6, Skil, Skor2, Slc12a8, Slc20a1, Slc2a8, Slc2a9, Slc31a1, Slc34a2, Slc39a4,
Slc40a1, Slc45a4, Slc4a4, Slx4, Smad2, Smad4, Smarce1, Smchd1, Smg1, Smg6, Smn1, Snx27, Socs3, Son, Sos1, Sox10, Sox18, Sox2, Sox7, Spdef, Spic, Spint2, Spr, Sprn, Spta1,
Sptan1, Sptb, Srebf1, Srebf2, Ssbp3, Stag1, Stard7, Stim1, Sting1, Stip1, Stk35, Stxbp3, Stxbp5, Sulf2, Supt20, Supv3l1, Surf1, Syna, Synj1, Syt5, T, Tacc3, Tada3, Tardbp, Tasp1,
Tbk1, Tbp, Tbx2, Tbx3, Tead2, Terc, Tet1, Tex19.1, Tfap2a, Tfap2c, Tfap4, Tfpi, Tgfb1, Tgfbrap1, Tgif1, Th, Thbs1, Thoc2, Thumpd1, Tial1, Tie1, Tmco1, Tmem107, Tmem14c, Tmsb4x,
Tnip1, Tnnt2, Tnrc18, Tnrc6a, Tpt1, Tra2b, Traf4, Trim66, Trim71, Trit1, Tro, Trp53, Trp63, Trp73, Trpm6, Tsc2, Tshr, Tsix, Ttbk2, Ttn, Tulp3, Twist1, Twsg1, Uba3, Ubc,
Ube2a, Ube2q1, Ube2w, Ubn2, Ubr2, Usp22, Vcam1, Vcan, Vdac1, Vegfa, Vezf1, Vhl, Virma, Vps26a, Vps39, Wbp11, Wdfy3, Wdr1, Wdr48, Wdtc1, Wee1, Wfs1, Wnt11, Wnt3a, Wnt7a,
Wt1, Wwtr1, Xist, Xpa, Xpnpep1, Xpo7, Xrcc2, Xrcc5, Ywhaq, Yy1, Zdhhc16, Zdhhc5, Zfp296, Zfp30, Zfp36l1, Zfp36l3, Zfp42, Zfp871, Zfp949, Zfpm1, Zfpm2, Zic3

Set: MP_PRENATAL_LETHALITY_INCOMPLETE_PENETRANCE
the appearance of lower than Mendelian ratios of organisms of a given genotype due to death of some, but not all of the organisms between fertilization and birth (Mus: approximately E18.5)
Exact source: MP:0011101
